# GO0071230 cellular response to amino acid stimulus

Organism: Rattus norvegicus
Source: miEAA, miRWalk GO mature

microRNAs (7):
rno-miR-132-3p rno-miR-133a-3p rno-miR-200a-3p rno-miR-200b-3p rno-miR-200c-3p rno-miR-29b-3p rno-miR-429
